Organism: Danio rerio
Source: FishEnrichr library Phenotype GeneRIF Predicted zscore
Set type: genes predicted for the term from their co-expression with genes already linked to it

Genes (105):
- dnmt1 (DNA methyltransferase 1)
- ryk (receptor like tyrosine kinase)
- cnot8 (CCR4-NOT transcription complex, subunit 8)
- hdac1 (histone deacetylase 1)
- fbl (fibrillarin rRNA 2'-O-methyltransferase)
- irag2 (inositol 1,4,5-triphosphate receptor associated 2)
- ezh2 (enhancer of zeste 2 polycomb repressive complex 2 subunit)
- chd7 (chromodomain helicase DNA binding protein 7)
- pard6gb (par-6 family cell polarity regulator gamma b)
- plk1 (polo-like kinase 1 (Drosophila))
- gspt1l (G1 to S phase transition 1, like)
- vangl2 (VANGL planar cell polarity protein 2)
- smad5 (SMAD family member 5)
- id1 (inhibitor of DNA binding 1, HLH protein)
- mtrex (Mtr4 exosome RNA helicase)
- cdh1 (cadherin 1, type 1, E-cadherin (epithelial))
- axin1 (axin 1)
- slc25a25a (solute carrier family 25 member 25a)
- top2a (DNA topoisomerase II alpha)
- esco2 (establishment of sister chromatid cohesion N-acetyltransferase 2)
- fgfr1a (fibroblast growth factor receptor 1a)
- smyd5 (SMYD family member 5)
- cdc25b (cell division cycle 25B)
- pak4 (p21 protein (Cdc42/Rac)-activated kinase 4)
- jmjd6 (jumonji domain containing 6, arginine demethylase and lysine hydroxylase)
- sox3 (SRY-box transcription factor 3)
- rac1a (Rac family small GTPase 1a)
- unga (uracil DNA glycosylase a)
- sall4 (spalt-like transcription factor 4)
- prmt6 (protein arginine methyltransferase 6)
- elavl1a (ELAV like RNA binding protein 1a)
- ctnna1 (catenin alpha 1)
- aurkb (aurora kinase B)
- caprin2 (caprin family member 2)
- elavl2 (ELAV like RNA binding protein 2)
- smo (smoothened, frizzled class receptor)
- bmb (brambleberry)
- ssrp1a (structure specific recognition protein 1a)
- tnpo2a (transportin 2a)
- rbpja (recombination signal binding protein for immunoglobulin kappa J region a)
- ruvbl1 (RuvB-like AAA ATPase 1)
- uhrf1 (ubiquitin-like with PHD and ring finger domains 1)
- lnx2b (ligand of numb-protein X 2b)
- ncaph (non-SMC condensin I complex, subunit H)
- ctcf (CCCTC-binding factor (zinc finger protein))
- hmmr (hyaluronan mediated motility receptor)
- tmprss4a (transmembrane serine protease 4a)
- cep72 (centrosomal protein 72)
- nucleolin (nucleolin multifunctional protein)
- etv4 (ETS variant transcription factor 4)
- smarca4a (SWI/SNF related BAF chromatin remodeling complex subunit ATPase 4a)
- prim1 (DNA primase subunit 1)
- mkks (MKKS centrosomal shuttling protein)
- dvl2 (dishevelled segment polarity protein 2)
- sox11b (SRY-box transcription factor 11b)
- nus1 (NUS1 dehydrodolichyl diphosphate synthase subunit)
- ccnd1 (cyclin D1)
- aspm (assembly factor for spindle microtubules)
- buc (bucky ball)
- cyp11a1.1 (cytochrome P450 family 11 subfamily A member 1, tandem duplicate 1)
- slc43a1a (solute carrier family 43 member 1a)
- cdk2 (cyclin dependent kinase 2)
- mylipa (myosin regulatory light chain interacting protein a)
- hcfc1a (host cell factor C1a)
- dtl (denticleless E3 ubiquitin protein ligase adapter)
- fzd7b (frizzled class receptor 7b)
- ror2 (receptor tyrosine kinase-like orphan receptor 2)
- selenoh (selenoprotein H)
- ddx39ab (DExD-box helicase 39Ab)
- nipblb (NIPBL cohesin loading factor b)
- ddx27 (DEAD-box helicase 27)
- ajuba (ajuba LIM protein)
- flii (FLII actin remodeling protein)
- rad21a (RAD21 cohesin complex component a)
- aurka (aurora kinase A)
- dkc1 (dyskerin pseudouridine synthase 1)
- sass6 (SAS-6 centriolar assembly protein)
- ruvbl2 (RuvB-like AAA ATPase 2)
- rbmx (RNA binding motif protein X-linked)
- snai1a (snail family zinc finger 1a)
- brca2 (BRCA2 DNA repair associated)
- ttk (ttk protein kinase)
- rarab (retinoic acid receptor, alpha b)
- ncapd2 (non-SMC condensin I complex, subunit D2)
- cdc6 (cell division cycle 6 homolog (S. cerevisiae))
- slc2a10 (solute carrier family 2 member 10)
- pwp2h (PWP2 small subunit processome component)
- snu13b (SNU13 homolog, small nuclear ribonucleoprotein b (U4/U6.U5))
- nusap1 (nucleolar and spindle associated protein 1)
- ahctf1 (AT-hook containing transcription factor 1)
- epcam (epithelial cell adhesion molecule)
- pou5f3 (POU domain, class 5, transcription factor 3)
- pnn (pinin, desmosome associated protein)
- kif11 (kinesin family member 11)
- ca15b (carbonic anhydrase 15b)
- sox19b (SRY-box transcription factor 19b)
- racgap1 (Rac GTPase activating protein 1)
- sae1 (SUMO1 activating enzyme subunit 1)
- gdf3 (growth differentiation factor 3)
- wdr43 (WD repeat domain 43)
- hells (helicase, lymphoid specific)
- cdt1 (chromatin licensing and DNA replication factor 1)
- mid1ip1l (MID1 interacting protein 1, like)
- bmp15 (bone morphogenetic protein 15)
- rrm2 (ribonucleotide reductase M2 polypeptide)

Set: mitotic spindle organization
